Organism: Rattus norvegicus
Source: Reactome, Enrichment Map gene sets
Note: members projected from human orthologs

Genes (68):
- Psma2 (proteasome 20S subunit alpha 2)
- Gsk3b (glycogen synthase kinase 3 beta)
- Frat2 (FRAT regulator of WNT signaling pathway 2)
- Csnk1a1 (casein kinase 1, alpha 1)
- Psmc4 (proteasome 26S subunit, ATPase 4)
- Skp1 (S-phase kinase-associated protein 1)
- Ppp2cb (protein phosphatase 2 catalytic subunit beta)
- Psmb1 (proteasome 20S subunit beta 1)
- Psmd3 (proteasome 26S subunit, non-ATPase 3)
- Psma7 (proteasome 20S subunit alpha 7)
- Cul1 (cullin 1)
- Psmb4 (proteasome 20S subunit beta 4)
- Psmd12 (proteasome 26S subunit, non-ATPase 12)
- Ppp2r1a (protein phosphatase 2 scaffold subunit A alpha)
- Tle4 (TLE family member 4, transcriptional corepressor)
- Ppp2r5e (protein phosphatase 2 regulatory subunit B', epsilon)
- Ppp2r5b (protein phosphatase 2, regulatory subunit B', beta)
- Ubc (ubiquitin C)
- Btrc (beta-transducin repeat containing E3 ubiquitin protein ligase)
- Tle1 (TLE family member 1, transcriptional corepressor)
- Psmc3 (proteasome 26S subunit, ATPase 3)
- Tcf7l1 (transcription factor 7 like 1)
- Psmd11 (proteasome 26S subunit, non-ATPase 11)
- Psmb5 (proteasome 20S subunit beta 5)
- Psmb2 (proteasome 20S subunit beta 2)
- Axin1 (axin 1)
- Ubb (ubiquitin B)
- Tle2 (TLE family member 2, transcriptional corepressor)
- Zranb1 (zinc finger RANBP2-type containing 1)
- Ppp2r1b (protein phosphatase 2 scaffold subunit A beta)
- Ctbp1 (C-terminal binding protein 1)
- Psmc6 (proteasome 26S subunit, ATPase 6)
- Psma4 (proteasome 20S subunit alpha 4)
- Psmd14 (proteasome 26S subunit, non-ATPase 14)
- Ppp2r5d (protein phosphatase 2, regulatory subunit B', delta)
- Ppp2ca (protein phosphatase 2 catalytic subunit alpha)
- Psma1 (proteasome 20S subunit alpha 1)
- Psmc2 (proteasome 26S subunit, ATPase 2)
- Frat1 (FRAT regulator of WNT signaling pathway 1)
- Psmb6 (proteasome 20S subunit beta 6)
- Tcf7l2 (transcription factor 7 like 2)
- Ppp2r5a (protein phosphatase 2, regulatory subunit B', alpha)
- Psma5 (proteasome 20S subunit alpha 5)
- Psmd7 (proteasome 26S subunit, non-ATPase 7)
- Rps27a (ribosomal protein S27a)
- Adrm1 (ADRM1 26S proteasome ubiquitin receptor)
- Lef1 (lymphoid enhancer binding factor 1)
- Amer1 (APC membrane recruitment protein 1)
- Psmb3 (proteasome 20S subunit beta 3)
- Tle3 (TLE family member 3, transcriptional corepressor)
- Rbx1 (ring-box 1)
- Psmb6l1 (proteasome 20S subunit beta 6 like 1)
- Psma3 (proteasome 20S subunit alpha 3)
- Ctbp2 (C-terminal binding protein 2)
- Tcf7 (transcription factor 7)
- Psmd13 (proteasome 26S subunit, non-ATPase 13)
- Psmd8 (proteasome 26S subunit, non-ATPase 8)
- Psmd1 (proteasome 26S subunit, non-ATPase 1)
- Psmb7 (proteasome 20S subunit beta 7)
- Psma6 (proteasome 20S subunit alpha 6)
- Psmd6 (proteasome 26S subunit, non-ATPase 6)
- Psmc5 (proteasome 26S subunit, ATPase 5)
- Psmc1 (proteasome 26S subunit, ATPase 1)
- Apc (APC regulator of WNT signaling pathway)
- Psmd2 (proteasome 26S subunit ubiquitin receptor, non-ATPase 2)
- Ppp2r5c (protein phosphatase 2, regulatory subunit B', gamma)
- Ubbl1 (ubiquitin B like 1)
- Ctnnb1 (catenin beta 1)

Pathway: Degradation of beta-catenin by the destruction complex
Identifier: R-RNO-195253.1
